# Dermatitis, Phototoxic

Organism: Homo sapiens
Source: DisGeNET, all sources
Class: Disease or Syndrome

Score below 0.1, mostly text-mined (89):
- NOC2L (NOC2 like nucleolar associated transcriptional repressor)
- ALB (albumin)
- BCL2 (BCL2 apoptosis regulator)
- BRAF (B-Raf proto-oncogene, serine/threonine kinase)
- P2RY4 (pyrimidinergic receptor P2Y4)
- ROS1 (ROS proto-oncogene 1, receptor tyrosine kinase)
- CSDE1 (cold shock domain containing E1)
- ABCG2 (ATP binding cassette subfamily G member 2 (JR blood group))
- SMIM10L2A (small integral membrane protein 10 like 2A)
- SMIM10L2B (small integral membrane protein 10 like 2B)
- GJB2 (gap junction protein beta 2)
- IRF6 (interferon regulatory factor 6)
- ABCB1 (ATP binding cassette subfamily B member 1)
- TRPA1 (transient receptor potential cation channel subfamily A member 1)
- HPS5 (HPS5 biogenesis of lysosomal organelles complex 2 subunit 2)
- DCDC2 (doublecortin domain containing 2)
- PARP1 (poly(ADP-ribose) polymerase 1)
- ANXA5 (annexin A5)
- BBS2 (Bardet-Biedl syndrome 2)
- C2 (complement C2)
- CAT (catalase)
- CCK (cholecystokinin)
- CDK9 (cyclin dependent kinase 9)
- COL11A2 (collagen type XI alpha 2 chain)
- CTSB (cathepsin B)
- DECR1 (2,4-dienoyl-CoA reductase 1)
- EGF (epidermal growth factor)
- EGFR (epidermal growth factor receptor)
- FCGR3B (Fc gamma receptor IIIb)
- FECH (ferrochelatase)
- FOLR1 (folate receptor alpha)
- GJA1 (gap junction protein alpha 1)
- GJA5 (gap junction protein alpha 5)
- GNRH1 (gonadotropin releasing hormone 1)
- H2AX (H2A.X variant histone)
- HIF1A (hypoxia inducible factor 1 subunit alpha)
- HMBS (hydroxymethylbilane synthase)
- HOXD13 (homeobox D13)
- HRES1 (HTLV-1 related endogenous sequence (pseudogene))
- IAPP (islet amyloid polypeptide)
- IL1B (interleukin 1 beta)
- CXCL8 (C-X-C motif chemokine ligand 8)
- IL18 (interleukin 18)
- KDR (kinase insert domain receptor)
- LCN2 (lipocalin 2)
- MC1R (melanocortin 1 receptor)
- MT-CO2 (mitochondrially encoded cytochrome c oxidase II)
- YBX1 (Y-box binding protein 1)
- OPRM1 (opioid receptor mu 1)
- PAEP (progestagen associated endometrial protein)
- PCNT (pericentrin)
- PDE4B (phosphodiesterase 4B)
- PLEC (plectin)
- MAP2K7 (mitogen-activated protein kinase kinase 7)
- PTGS2 (prostaglandin-endoperoxide synthase 2)
- RHO (rhodopsin)
- RPE (ribulose-5-phosphate-3-epimerase)
- SLC2A1 (solute carrier family 2 member 1)
- SLC5A2 (solute carrier family 5 member 2)
- SNAP25 (synaptosome associated protein 25)
- SOAT1 (sterol O-acyltransferase 1)
- TP53 (tumor protein p53)
- TYR (tyrosinase)
- VEGFA (vascular endothelial growth factor A)
- XPA (XPA, DNA damage recognition and repair factor)
- XPC (XPC complex subunit, DNA damage recognition and repair factor)
- MIA (MIA SH3 domain containing)
- DGAT1 (diacylglycerol O-acyltransferase 1)
- CDK5R1 (cyclin dependent kinase 5 regulatory subunit 1)
- HEPH (hephaestin)
- ARID3B (AT-rich interaction domain 3B)
- TPPP (tubulin polymerization promoting protein)
- TBC1D9 (TBC1 domain family member 9)
- SMUG1 (single-strand-selective monofunctional uracil-DNA glycosylase 1)
- SETD2 (SET domain containing 2, histone lysine methyltransferase)
- TRPV2 (transient receptor potential cation channel subfamily V member 2)
- INPP5K (inositol polyphosphate-5-phosphatase K)
- TMED9 (transmembrane p24 trafficking protein 9)
- CRTAC1 (cartilage acidic protein 1)
- NLN (neurolysin)
- TNS3 (tensin 3)
- SUGCT (succinyl-CoA:glutarate-CoA transferase)
- DYNLRB1 (dynein light chain roadblock-type 1)
- OPN4 (opsin 4)
- PPM1K (protein phosphatase, Mg2+/Mn2+ dependent 1K)
- TSPAN33 (tetraspanin 33)
- MIR145 (microRNA 145)
- MTCO2P12 (MT-CO2 pseudogene 12)
- LOC110366354

UMLS: C0162830
